microRNA set: ARFGAP3
Species: Homo sapiens
Database: miEAA, miRTarBase mature

microRNAs (1):
- hsa-miR-93-3p
